# TAK-632

Organism: Homo sapiens
Source: DGIdb

Targets (8):
- AURKB (aurora kinase B): inhibitor; GuideToPharmacology
- BRAF (B-Raf proto-oncogene, serine/threonine kinase): inhibitor; GuideToPharmacology, JAX-CKB
- FGFR3 (fibroblast growth factor receptor 3): inhibitor; GuideToPharmacology
- NRAS (NRAS proto-oncogene, GTPase): JAX-CKB
- PDGFRB (platelet derived growth factor receptor beta): inhibitor; GuideToPharmacology
- RAF1 (Raf-1 proto-oncogene, serine/threonine kinase): inhibitor; GuideToPharmacology
- RIPK1 (receptor interacting serine/threonine kinase 1): inhibitor; GuideToPharmacology
- RIPK3 (receptor interacting serine/threonine kinase 3): inhibitor; GuideToPharmacology
